phosphatidylethanolamine acyl-chain remodeling
Saccharomyces cerevisiae S288C, Gene Ontology annotations

Remodeling the acyl chains of phosphatidylethanolamine, through sequential deacylation and re-acylation reactions, to generate phosphatidylethanolamine containing different types of fatty acid acyl chains.

Identifier: GO:0036152
Synonyms: phosphatidylethanolamine acyl-chain remodelling
Parent terms: is a phosphatidylcholine metabolic process
Aspect: biological process
Evidence codes: IMP mutant phenotype

Genes annotated directly (2):
- MLG1 (putative acyltransferase): acts upstream of or within, IMP PMID:38297966
- ALE2 (Ale2p): involved in, IMP PMID:39970228
